Organism: Homo sapiens
Source: ChEA3 tissue library, upper GI
Content: genes co-expressed with the factor in samples of this tissue

Co-expressed genes (300):
AC093107.7, CCER2, RPL26P30, RP11-667F9.1, AC108059.1, NPFFR2, RP11-560I19.2, IGHV3-73, CTD-2014B16.2, GALNT8, RP11-234N17.1, RP4-604A21.1, ONECUT1, MCF2, SLC12A1, SSX2, PPP1R36, RP11-248J23.5, CORIN, ACTMAP, RP11-44F14.1, OR10A5, CTB-47B11.1, RPL30P5, CYCSP52,
C10orf53, VPS26BP1, FZD7, TFAP2B, TAF7L, NRAP, BABAM2, RFPL3S, DENND2D, HMGB1P9, RPL39P28, YWHAEP7, ZFX, NPTX1, RP11-615I16.1, RP11-3B12.4, SP5, SLC30A9, CCDC163, BORCS8-MEF2B, OSR2, CUL2, TLNRD1, RP11-159J3.1, PIGBOS1,
FER1L5, TAF13, MYPN, NUDT7, PACRG, ZNF878, C2orf69, PLEKHA8, AP000568.2, TPST1, SPRED2, TEKT3, STOML2, LORICRIN, TEX2, THAP1, ADORA2A, CIMAP1C, TSLIG2, CAV3, IMPG2, ZNF551, RP11-196I18.3, CTD-2090I13.3, OR7E154P,
LCE2B, BTBD10P2, CCNB2P1, LRRC73, ALG14, AC090154.1, RSL24D1P8, CCDC9B, KASH5, KCNE5, KIAA1755, SLC66A3, GPAA1, GPR135, SFRP2, NACAP8, SLC2A4RG, RAB5A, EVI5L, SALL4P5, TFR2, RP11-347J14.4, NSUN4, SLC5A1, RPL21P4,
NMI, FUOM, IKBKG, CTB-50L17.10, CTD-2192J16.20, C11orf71, MANBAL, GSTT1, ZFP64, PPP1R2B, GEMIN5, RP11-641C17.2, KCTD8, AZIN2, SLC35D2, ZBTB3, ANAPC1P1, TRIM68, POGK, BCL2L2, KIAA0825, RP11-777F6.3, RALGPS1, RP11-599B13.6, BICRA,
RSL24D1P6, SLC35G1, CNOT10, GALK1, PUS3, TEDC2, RPL5P28, HMGB3, SLC30A3, PLCL1, UBQLN4, RPL4P2, FTH1P8, RP11-498D10.8, SNRPCP17, AC008155.1, RP1-66C13.4, RP11-179D22.1, GSTA11P, QPCTL, GRIA1, RP11-632K20.7, GEMIN8P3, TYW1B, MRM2,
NAP1L1P3, CYP2J2, ZIC1, PLAC9, OR7E66P, POC5, NTRK2, EIF3LP2, OSGIN2, LRFN4, AC026150.6, UBE3A, WI2-89927D4.1, SNRPD3, C16orf95, SSX2B, APLNR, RHNO1, FBF1, SMLR1, SH2B3, DYNC1LI1, RAP1B, GPIHBP1, RPL21P119,
PLPP6, RP11-7F17.1, ZNF706, NPIPA3, EID2, AC005363.9, EGFL6, CSTF2, NCKIPSD, RBM46, MRPL28, EPC1, RUNX1, GPD1, ZNF204P, CSDC2, GINS3, RP11-12A2.1, SLC17A5, PLEKHG1, ZNF792, RP4-800M22.4, CEACAM19, DNPH1, SOX6,
NOP10, ETFRF1, CTD-2272G21.2, WDR3, TIPE3, HS6ST2, ANKIB1, RP11-686D22.3, GAA, MTCO1P2, PTPN9, DOK5, EQTN, HOMER3, USP13, SPATS2L, TRUB1, DCAF8L2, PHLDB3, RP11-307N16.6, GALR1, LRRK2, OVCH2, MIER2, TST,
B3GALNT1P1, MTCYBP18, ID4, CNTN2, AC022210.2, GMEB2, HMGN1P18, RP11-407P2.1, NBR2, TMEM150A, TBPL1, CTC-260E6.9, AVEN, TRIM71, ALKBH6, PINLYP, RPS7P5, POM121L1P, MORF4L2, NPRL2, RAD23B, CNPY1, PPP3CB, TMED5, TXNDC2,
ANKFN1, COPB2, LTB4R2, GPR15LG, IMP4, PVRIG, LDLRAD3, RERG, SOWAHC, ATAD1, GTPBP1, RP1-130L23.1, HPCA, ZNF684, MOCS2, PDP1, XRCC3, SAMD13, ATG7, GRIK3, MTERF4, CNIH1, PCDHB11, PARK7, PIGH,
RP1-181J22.1, NUDT8, MAP3K13, SNHG33, GCNT7, ANKRD44, TIMM17A, ZNF385B, ZBP1, OR4K2, ZNF252P, PPRC1, HSF1, RPL6P25, SLC7A3, CTD-2369P2.10, STXBP4, TRAFD1, RPL9P2, MBIP, MTND6P4, INSIG2, AC004987.9, AC008686.1, ZNF398

Transcription factor: MYPOP (Myb related transcription factor, partner of profilin)
